Organism: Macaca mulatta
Source: Gene Ontology annotations
Aspect: molecular function
Evidence codes: IBA biological aspect of ancestor

Genes annotated directly (1):
- LGALS3 (galectin 3): enables, IBA

Further genes annotated to more specific terms (1):
- LGALS12 (galectin 12)

GO term: disaccharide binding
Binding to a disaccharide. Disaccharides are sugars composed of two monosaccharide units.
Identifier: GO:0048030
Parent terms: is a oligosaccharide binding
Child terms with annotated genes: lactose binding (1)
